# meiotic germ cell of ovary

Organism: Mus musculus
Source: Alliance of Genome Resources curated wild-type expression
Aspect: anatomical structure
Further genes annotated only to more specific terms: 1632

Genes expressed here (15):
- Kit (Kit proto-oncogene receptor tyrosine kinase): (TS24, RNA in situ)
- Casp3 (caspase 3): (TS27, immunohistochemistry) PMID:26742488
- Cenpa (centromere protein A): (TS24, immunohistochemistry) PMID:28380054
- Lmnb1 (lamin B1): (TS24, immunohistochemistry) PMID:28380054
- Bhmt (betaine-homocysteine methyltransferase): (TS28, RT-PCR) PMID:22847001
- Stra8 (stimulated by retinoic acid gene 8): (TS21, RNA in situ) PMID:22496664
- Cyp51 (cytochrome P450, family 51): (TS25, immunohistochemistry) PMID:30420384; (TS22, immunohistochemistry) PMID:30420384; 2 more
- Sycp2 (synaptonemal complex protein 2): (TS23, immunohistochemistry) PMID:26362258
- Trp63 (transformation related protein 63): (TS26, immunohistochemistry) PMID:26742488; (TS27, immunohistochemistry) PMID:26742488
- Spo11 (SPO11 initiator of meiotic double stranded breaks): (TS22, RNA in situ) PMID:10534402
- Meioc (meiosis specific with coiled-coil domain): (TS26, immunohistochemistry) PMID:26742488; (TS23, immunohistochemistry) PMID:26742488
- Muc1 (mucin 1, transmembrane): (TS21, immunohistochemistry) PMID:9693136
- Rec8 (REC8 meiotic recombination protein): (TS21, RNA in situ) PMID:22496664
- H2ax (H2A.X variant histone): (TS26, immunohistochemistry) PMID:26742488; (TS23, immunohistochemistry) PMID:26742488
- Sycp3 (synaptonemal complex protein 3): (TS23, immunohistochemistry) PMID:35840551; (TS23, immunohistochemistry) PMID:26742488; 3 more

Identifier: EMAPA:28965
Parent terms: is a germ cell of ovary
Child terms with annotated genes: oocyte (1641)
